# resistance to chemicals: increased (echinocandin B)

Organism: Candida albicans SC5314
Source: Candida Genome Database phenotype annotations

Genes whose perturbation gives this phenotype (1):
- GSC1 (1,3-beta-glucan synthase): unspecified, unknown ploidy, classical genetics PMID:16048935

Parent terms: is a resistance to chemicals: increased
